Swi5-Sfr1 complex
Homo sapiens, Enrichr library Jensen COMPARTMENTS

Set type: proteins located in a subcellular compartment
Resource: http://compartments.jensenlab.org/

Genes (11):
RAD52 DMC1 RAD54B RAD51 FANCM WDTC1 BRCA2 SFR1 SWI5 SMARCA1 RAD51D
